parabrachial nucleus
Mus musculus, Alliance of Genome Resources curated wild-type expression

Identifier: EMAPA:35657
Parent terms: is a brainstem nucleus; part of pons
Aspect: anatomical structure

Genes expressed here (15):
- Ahi1 (Abelson helper integration site 1): (TS28, immunohistochemistry) PMID:18785627
- Atrnl1 (attractin like 1): (TS28, RNA in situ) PMID:14531729
- Cckar (cholecystokinin A receptor): (TS28, RNA in situ) PMID:34074761
- Cntn6 (contactin 6): (TS28, RNA in situ) PMID:10717476; (TS27, RNA in situ) PMID:10717476
- Drd5 (dopamine receptor D5): (TS28, RNA in situ) PMID:34074761
- Fos (Fos proto-oncogene, AP-1 transcription factor subunit): (TS28, immunohistochemistry) PMID:36028316
- Gpr26 (G protein-coupled receptor 26): (TS28, RNA in situ) PMID:17363172
- Htr2a (5-hydroxytryptamine (serotonin) receptor 2A): (TS28, RNA in situ) PMID:34074761
- Ngfr (nerve growth factor receptor (TNFR superfamily, member 16)): (TS28, immunohistochemistry) PMID:7958926
- Oprm1 (opioid receptor, mu 1): (TS28, RNA in situ) PMID:34074761; (TS28, knock-in reporter) PMID:34074761
- Ostf1 (osteoclast stimulating factor 1): (TS28, knock-in reporter) PMID:28936620
- Slc17a6 (solute carrier family 17 (sodium-dependent inorganic phosphate cotransporter), member 6): (TS28, RNA in situ) PMID:34074761
- Slc32a1 (solute carrier family 32 (GABA vesicular transporter), member 1): (TS28, RNA in situ) PMID:34074761
- Tacr1 (tachykinin receptor 1): (TS28, RNA in situ) PMID:34074761
- Tacr3 (tachykinin receptor 3): (TS28, RNA in situ) PMID:34074761
